# microphthalmia, isolated, with coloboma 7

Organism: Homo sapiens
Source: GenCC gene-disease validity submissions

Genes (1):
- ABCB6 (ATP binding cassette subfamily B member 6 (LAN blood group)): limited (autosomal dominant, ClinGen) PMID:22226084 PMID:24281366; limited (autosomal dominant, Labcorp Genetics (formerly Invitae)) PMID:22226084 PMID:27391121; limited (autosomal dominant, G2P) PMID:22226084; limited (autosomal dominant, PanelApp Australia) PMID:22226084 PMID:24281366

Identifier: MONDO:0013783
